Set: no2-dependent il-12 pathway in nk cells
Species: Homo sapiens
Database: Harmonizome dataset Biocarta Pathways
Set type: pathway
Association: protein-pathway associations from curated pathways
Measurement: association by literature curation

Genes (9):
IFNG, IL12A, IL12B, IL12RB1, IL12RB2, JAK2, NOS2, STAT4, TYK2
